PID Pathways
Organism: Homo sapiens
Source: Harmonizome
Sets of proteins participating in pathways from PID

GPC1, GPC2, GPC3 (Glypican pathway)
F2 (Thrombin/protease-activated receptor (PAR) pathway)
CCNE1, CDC25C, CHEK2, PLK3, TP53 (PLK3 signaling events)
MAP2K1, MAPK1, PDE3B, PIK3CG, PIK3R5, PIK3R6 (Class IB PI3K non-lipid kinase events)
PLK2, PLK4 (PLK2 and PLK4 events)
CXCL8 (IL8-mediated signaling events)
AURKB, AURKC, INCENP (Aurora C signaling)
CDH1, CTNNB1, JUP (E-cadherin signaling events)
PDGFA, PDGFB, PDGFC, PDGFD, PDGFRA, PDGFRB (PDGF receptor signaling network)
EFNB1, EFNB2, EPHB1, EPHB2, EPHB3, EPHB4 (EphrinB-EPHB pathway)
CDH1, ITGAE, ITGB7 (AlphaE beta7 integrin cell surface interactions)
AURKA, AURKB, AURKC (Signaling by Aurora kinases)
ACVR1, ACVRL1, FKBP1A (ALK1 pathway)
GPC2, MDK (Glypican 2 network)
SDC1, SDC2, SDC3, SDC4 (Proteoglycan syndecan-mediated signaling events)
PLK1, PLK2, PLK3, PLK4 (Polo-like kinase signaling events in the cell cycle)
EFNA5, EPHA5, FYN (Ephrin A reverse signaling)
FOXA1, FOXA2, FOXA3 (FOXA transcription factor networks)
CHUK, MAP3K14, NFKB1, NFKB2, RELB, SSPOP (Alternative NF-kappaB pathway)
